Organism: Rattus norvegicus
Source: Gene Ontology annotations
Aspect: molecular function
Evidence codes: IBA biological aspect of ancestor

Genes annotated directly: enables, IBA (6):
Dusp9, Dusp10, Dusp8, Dusp6, Dusp7, Dusp16

GO term: MAP kinase tyrosine phosphatase activity
Catalysis of the reaction: MAP kinase tyrosine phosphate + H2O = MAP kinase tyrosine + phosphate.
Identifier: GO:0033550
Synonyms: tyrosine-specific MAP kinase phosphatase activity
Parent terms: is a protein tyrosine phosphatase activity; is a MAP kinase phosphatase activity
